Organism: Homo sapiens
Source: miEAA, NPInter mature

microRNAs (145):
- hsa-miR-101-3p
- hsa-miR-103a-2-5p
- hsa-miR-105-3p
- hsa-miR-1197
- hsa-miR-1226-3p
- hsa-miR-124-3p
- hsa-miR-1244
- hsa-miR-125a-3p
- hsa-miR-125b-2-3p
- hsa-miR-125b-5p
- hsa-miR-1271-5p
- hsa-miR-1277-3p
- hsa-miR-1284
- hsa-miR-130a-3p
- hsa-miR-130b-3p
- hsa-miR-135b-3p
- hsa-miR-140-3p
- hsa-miR-142-3p
- hsa-miR-144-3p
- hsa-miR-154-3p
- hsa-miR-155-3p
- hsa-miR-15b-5p
- hsa-miR-16-1-3p
- hsa-miR-181d-5p
- hsa-miR-182-3p
- hsa-miR-183-3p
- hsa-miR-185-3p
- hsa-miR-186-3p
- hsa-miR-190a-5p
- hsa-miR-190b-5p
- hsa-miR-1912-3p
- hsa-miR-192-3p
- hsa-miR-195-3p
- hsa-miR-196a-3p
- hsa-miR-19a-3p
- hsa-miR-19b-1-5p
- hsa-miR-205-3p
- hsa-miR-2054
- hsa-miR-215-5p
- hsa-miR-216a-3p
- hsa-miR-216b-5p
- hsa-miR-223-3p
- hsa-miR-23a-3p
- hsa-miR-23b-3p
- hsa-miR-300
- hsa-miR-301a-3p
- hsa-miR-301b-3p
- hsa-miR-302b-3p
- hsa-miR-302c-3p
- hsa-miR-302d-3p
- hsa-miR-3065-3p
- hsa-miR-30a-3p
- hsa-miR-30b-3p
- hsa-miR-30d-3p
- hsa-miR-30e-3p
- hsa-miR-3119
- hsa-miR-3120-3p
- hsa-miR-3121-3p
- hsa-miR-3138
- hsa-miR-3143
- hsa-miR-3184-3p
- hsa-miR-32-3p
- hsa-miR-3201
- hsa-miR-320a-3p
- hsa-miR-320b
- hsa-miR-320c
- hsa-miR-320d
- hsa-miR-323a-3p
- hsa-miR-338-3p
- hsa-miR-33a-3p
- hsa-miR-33b-3p
- hsa-miR-340-3p
- hsa-miR-34b-3p
- hsa-miR-365a-3p
- hsa-miR-365b-3p
- hsa-miR-369-3p
- hsa-miR-370-3p
- hsa-miR-374a-3p
- hsa-miR-374b-3p
- hsa-miR-374c-5p
- hsa-miR-376c-3p
- hsa-miR-381-3p
- hsa-miR-423-5p
- hsa-miR-424-5p
- hsa-miR-4255
- hsa-miR-4272
- hsa-miR-4277
- hsa-miR-4295
- hsa-miR-4306
- hsa-miR-4311
- hsa-miR-4319
- hsa-miR-4429
- hsa-miR-451a
- hsa-miR-454-3p
- hsa-miR-4644
- hsa-miR-4782-5p
- hsa-miR-488-3p
- hsa-miR-491-3p
- hsa-miR-495-3p
- hsa-miR-497-3p
- hsa-miR-499a-3p
- hsa-miR-503-3p
- hsa-miR-505-3p
- hsa-miR-511-5p
- hsa-miR-513b-5p
- hsa-miR-515-3p
- hsa-miR-518a-3p
- hsa-miR-519a-3p
- hsa-miR-519b-3p
- hsa-miR-519c-3p
- hsa-miR-519e-3p
- hsa-miR-520g-3p
- hsa-miR-520h
- hsa-miR-527
- hsa-miR-539-5p
- hsa-miR-543
- hsa-miR-548a-5p
- hsa-miR-548b-3p
- hsa-miR-548c-3p
- hsa-miR-548d-3p
- hsa-miR-548h-5p
- hsa-miR-548i
- hsa-miR-548j-5p
- hsa-miR-548l
- hsa-miR-548m
- hsa-miR-548n
- hsa-miR-548p
- hsa-miR-548w
- hsa-miR-549a-3p
- hsa-miR-551b-3p
- hsa-miR-561-3p
- hsa-miR-5688
- hsa-miR-573
- hsa-miR-576-3p
- hsa-miR-607
- hsa-miR-619-3p
- hsa-miR-626
- hsa-miR-631
- hsa-miR-641
- hsa-miR-655-3p
- hsa-miR-660-5p
- hsa-miR-6893-3p
- hsa-miR-7-1-3p
- hsa-miR-7-2-3p
- hsa-miR-96-3p

microRNA set: RAB2A
